Organism: Mus musculus
Source: UniBind robust binding sites (part 3 of 5)
Method: ChIP-seq peaks with a well-placed motif match, within 1000 bases of a transcription start site; from most of the collection's experiments

Genes with a site, most supported first, continued:
Tbc1d8b, Tmem164, Alg13, Apex2, Fam120c, A230072E10Rik, Sat1, Sms, Rps6ka3, Rbbp7, Ap1s2, Sox17, Gm37587, Rb1cc1, ENSMUSG00000090031, Sgk3, ENSMUSG00000088916, Gm28095, Tmem14a, Kcnq5, Smap1, ENSMUSG00000102202, Ankrd39, Zap70, Gm18828,
Inpp4a, ENSMUSG00000102231, Map4k4, ENSMUSG00000041878, Stat1, Gls, Nab1, Mfsd6, Hspd1, Hspe1, Boll, Sgo2a, Orc2, Gm15834, Gm20257, Cflar, Fam117b, Eef1b2, Ndufs1, ENSMUSG00000086836, Klf7, Ttll4, Retreg2, A630095N17Rik, Ap1s3,
Wdfy1, ENSMUSG00000104497, Cul3, Cab39, Psmd1, Lrrfip1, Scly, Hdac4, Ndufa10, Otos, Rnpepl1, 5033417F24Rik, Hdlbp, Septin2, Sept2, Gm37772, Gm37120, Ipo9, Zbtb41, Glrx2, Rgs1, Niban1, Gm46246, Mr1, Qsox1,
Cep350, ENSMUSG00000102833, Soat1, Abl2, Fam20b, Cop1, Rabgap1l, Gm22357, Gm22489, Vamp4, Mettl18, Firrm, Sft2d2, Mpc2, Dcaf6, Atf6, Cfap126, Tomm40l, Dcaf8, Igsf8, 4933439K11Rik, Dusp23, Ifi208, Or10aa1, Gm37306,
Sccpdh, Ahctf1, ENSMUSG00000073486, Acbd3, Aida, Brox, Iars2, Gm37785, Cenpf, Atf3, Ppp2r5a, Lpgat1, ENSMUSG00000094131, Gm32250, Akap12, Mtrf1l, Pcmt1, Nup43, Ginm1, Ppil4, Stx11, Ltv1, Txlnb, Gm20655, Pex7,
Map3k5, Hbs1l, Sgk1, 4933404K13Rik, Gm35154, Ascc3, Gm26257, Mcm9, Tbc1d32, Psap, Sgpl1, Vps26a, Ccar1, Dna2, Ipmk, Bcr, Derl3, Lss, Slc19a1, Icosl, ENSMUSG00000112641, Syde1, ENSMUSG00000112021, 2610008E11Rik, Mier2,
Stk11, Ndufs7, Mob3a, Gng7, Eef2, Mfsd12, S1pr4, Gna15, BC025920, ENSMUSG00000112110, Uqcc6, ENSMUSG00000054027, Bltp3b, Gm47591, Ikbip, Apaf1, Cdk17, ENSMUSG00000112289, Gm33377, Gm48851, Glipr1, Tph2, Kcnmb4, Kcnmb4os2, Yeats4,
Gm48772, Gm48435, Ppm1h, Mir8104, Atp23, Os9, Dctn2, Ptges3, Baz2a, Stat2, Myl6, Pa2g4, Ikzf4, Osm, Mtmr3, Ewsr1, Rhbdd3, Urgcp, Ube2d-ps, Ogdh, Gm11998, Ppp3r1, Etaa1, ENSMUSG00000086468, Slc1a4,
ENSMUSG00000092626, Ahsa2, 1700030C12Rik, Gm47279, Bod1, Nsg2, Stk10, Spdl1, Ccng1, Clint1, Rack1, Gm25296, Trim41, Mapk9, Tbc1d9b, Gm26542, Hnrnph1, Xtbd1, Skp1, Aff4, Il4, Cdc42se2, Tnip1, Ccdc69, G3bp1,
Galnt10, Sap30l, 2010001A14Rik, Zfp39, ENSMUSG00000086063, Arf1, Zfp867, Flcn, ENSMUSG00000087249, Nt5m, Shmt1, Trim16, Ndel1, Ctc1, Senp3, Tnfsf13os, Kctd11, Mir6924, Eif5a, Ctdnep1, Elp5, ENSMUSG00000105100, Phf23, Bacc1, Pfn1,
Spag7, Dhx33, ENSMUSG00000105756, Atp2a3, Haspin, ENSMUSG00000085088, Liat1, Nxn, Phf12, Dhrs13, Dhrs13os, Nek8, Tlcd1, Rab11fip4os1, ENSMUSG00000084969, Rffl, Slfn10, Slfn2, Heatr6, ENSMUSG00000085235, Rnft1, Ska2, Prr11, ENSMUSG00000096205, Mtmr4,
Luc7l3, Tbkbp1, Kpnb1, Socs7, Epop, ENSMUSG00000085586, ENSMUSG00000093004, Pip4k2b, Mir8102, Lasp1, Stard3, 1700003D09Rik, Zpbp2, Gjd3, Nt5c3b, Tubg2, Arl4d, 4930417O22Rik, Grn, Gpatch8, Spata32, Cdc27, Myl4, Ddx42, Ccdc47,
Smarcd2, Arsg, Slc16a6, Cog1, Cdc42ep4, Rab37, Kctd2, Galk1, Foxj1, Ubald2, Prpsap1, Septin9, Gm11738, Ccdc40, Tbc1d16, Bahcc1, Faap100, Mcrip1, Pcyt2, Csnk1d, Tbcd, Dnmt3a, Ncoa1, Slc66a3, Kidins220,
Cmpk2, Dld, Bcap29, Polr1f, Etv1, Arl4a, Ifrd1, Gm7008, Mir1938, Baz1a, Brms1l, Gm2649, Sec23a, Gm527, Fancm, Gm47870, Mis18bp1, Rps29, ENSMUSG00000099021, ENSMUSG00000105788, ENSMUSG00000106279, Mgat2, Rpl36al, Vcpkmt, L2hgdh,
Dmac2l, Cdkl1, Sav1, Pygl, Tmx1, Zbtb1, Zbtb25, Fntb, Churc1, Gphn, Gm48226, Pigh, Rad51b, ENSMUSG00000112545, Gm47766, Actn1, Gm48242, Dcaf4, Papln, Entpd5, Aldh6a1, Lin52, Ttll5, Erg28, Snw1,
Adck1, Gm5655, Spata7, Gm10433, Gm48296, Calm1, Ccdc88c, Ppp4r3a, D130020L05Rik, Asb2, Syne3, ENSMUSG00000088789, Vrk1, ENSMUSG00000113361, Dync1h1, Gm35558, Hsp90aa1, Mok, 4921507G05Rik, Zfp839, Gm15996, Atp5mj, Akt1, Tex22, Ighj4,
ENSMUSG00000102502, ENSMUSG00000102535, ENSMUSG00000105123, Ighv1-82, ENSMUSG00000096150, Net1, Idi1, Gm48574, Edaradd, Gm30239, Inhba, ENSMUSG00000076746, Zkscan3, Zfp184, Gm11280, Abt1, H4c8, Gm11335, H2bc8, H2ac8, ENSMUSG00000104771, H1f4, H2bc4, H2ac6, Gm11338,
Slc17a4, ENSMUSG00000085603, Gmnn, BC005537, Aldh5a1, ENSMUSG00000086448, Mrs2, Dusp22, Nqo2, Fars2, Lyrm4, Gm47732, Ssr1, Bloc1s5, Gm47400, Tmem14c, Gm48570, ENSMUSG00000100071, Hivep1, Mcur1, Mylip, Atxn1, Hrh2, Gm16578, Prr7,
Hnrnpk, Rmi1, Platr25, Slc71a2, Ptdss1, Mterf3, Zfp708, Gm28557, Ice1, Ndufs6, Zfp72, Gm46430, Erap1, Mtx3, Homer1, Wdr41, F2rl2, Enc1, Mast4, Nln, Sgtb, Adamts6, Kif2a, 3830408C21Rik, Zswim6,
Plpp1, Emb, Gm17509, Hmgcs1, Atxn7, Gm47743, Ube2e1, Dnajc9, ENSMUSG00000114288, Gm47920, Anxa11, Slmap, Glt8d1, Spcs1, Dnah1, Gm49217, ENSMUSG00000089241, Timm23, Parg, ENSMUSG00000115523, Ptger2, Txndc16, Gpr137c, Ddhd1, Mir5131,
Ktn1, Ttc5, Osgep, Apex1, Gm43766, ENSMUSG00000115767, Haus4, Pck2, Sdr39u1, Parp4, Cpap, Zmym5, 2410022M11Rik, Lats2, Gm49361, ENSMUSG00000090881, ENSMUSG00000097997, ENSMUSG00000098626, Blk, Egr3, Pdlim2, Reep4, Xpo7, Fndc3a, Rcbtb2,
Rb1, Slc25a30, Epsti1, Vwa8, Mtrf1, ENSMUSG00000114980, Cln5, Spry2, Gm31072, 1700100I10Rik, Mbnl2, Ipo5, Fbxo4, Oxct1, ENSMUSG00000087221, Il7r, Amacr, Marchf6, Cct5, Atpsckmt, Spag1, Gm34150, Gm10384, Trps1, Mir1907,
Tbc1d31, Ntaq1, Fam91a1, Trib1, Gm19510, Phf20l1, Ptp4a3, Ly6e, Zfp41, Top1mt, Parp10, Gpaa1, Hgh1, Kifc2, Zftraf1, Zfp251, Zfp647, Gm49694, Tst, Mpst, Gga1, H1f0, Gm49544, Gm10863, Pick1,
Gm49486, Rpl3, ENSMUSG00000105167, Polr3h, Smdt1, Ndufa6, Nfam1, Nup50, Atxn10, Ppara, Gramd4, Zbed4, Pim3, Sbf1, Alg10, Mir7648, Ano6, ENSMUSG00000097643, Kansl2, Gm29331, Tuba1c, Racgap1, Letmd1, ENSMUSG00000097827, Nr4a1,
Spryd3, Espl1, Gm49479, Dnaja3, Ubald1, Mettl22, Ciita, Socs1, Litaf, Cep20, Ube2v2, Prkdc, Spidr, Sdf2l1, AA914427, Comt, Abcc5, Eif2b5, Dvl3, Gm16618, Abcf3, Gm15760, C730014E05Rik, Snx4, Heg1,
Sec22a, Parp14, Cd86, Gsk3b, Arhgap31, Ccdc191, Qtrt2, Usf3, Gtpbp8, Cip2a, Dzip3, ENSMUSG00000022639, Nxpe3, Zbtb11, ENSMUSG00000102101, Tbc1d23, Arl6, 4930547E14Rik, Gm30726, Gm45029, Mir155, Mis18a, Ifnar2, Il10rb, Itsn1,
Runx1, Mx2, ENSMUSG00000023809, Ccr6, Wtap, Zfp677, Zfp760, Zfp944, Zfp758, Zfp946, Pkmyt1, 9530082P21Rik, ENSMUSG00000117488, Ccnf, Rps2, Snora64, Snora78, ENSMUSG00000090101, Unkl, Ube2i, Jmjd8, Rab11fip3, Fam234a, Gm50275, Bnip1,
Uqcc2, Smim29, ENSMUSG00000116884, Ilrun, Taf11, Anks1, Tcp11, Gm50238, Def6, Fance, ENSMUSG00000066170, ENSMUSG00000097714, Ppil1, Gm50068, Zfand3, Slc37a1, ENSMUSG00000118295, Brd4, Gm26549, Cyp4f16, Zfp870, Zfp81, Zfp101, Rab11b, ENSMUSG00000090952,
Daxx, BC051226, Slc39a7, Rxrb, Gm20427, H2-Oa, Gpsm3, Ppt2, Gm20460, Atf6b, Dxo, Whr1, Nelfe, Skic2, D17H6S53E, Gm20522, Aif1, Ltb, Mir6973a, Ddx39b, Flot1, Mdc1, Mrps18b, Ppp1r10, Enpp4,
Cdc5l, B230354K17Rik, Hsp90ab1, Slc29a1, Rsph9, Polh, Xpo5, ENSMUSG00000103753, Kat2b, Kdm4b, Rpl36, Lonp1, Mllt1, ENSMUSG00000097154, Lpin2, Ypel5, E330032C10Rik, Dpy30, Ttc27, Rmdn2, Hnrnpll, Sos1, Rhoq, ENSMUSG00000117628, Gm6225,
Zeb1, ENSMUSG00000063087, ENSMUSG00000103138, Gm34804, Arhgap12, Kif5b, ENSMUSG00000117519, Mir1893, Gm28529, Mib1, Rbbp8, Gm50069, Rprd1a, Iws1, Stard4, Brd8, Kif20a, Mzb1, Smim33, Gm41693, C330008A17Rik, Pfdn1, Ankhd1, Zmat2, Hdac3,
Rell2, Fchsd1, Dcp2, Fem1c, Ticam2, Dtwd2, Gm16283, Csnk1g3, Lmnb1, Fech, Ldlrad4, Elac1, Me2, Cxxc1, Gm23301, Dym, Atp9b, Mbp, ENSMUSG00000117888, Ptgr3, Gm45871, Aldh3b1, Unc93b1, ENSMUSG00000024869, Nudt8,
4833408A19Rik, Cdk2ap2, Aip, Rad9a, Gm30082, Rbm4b, Rbm14, Gm21992, Bbs1, 4930481A15Rik, Ap5b1, Ehbp1l1, Syvn1, Gm50198, Ppp1r14b, Nudt22, Trpt1, Macrod1, Naa40, Slc22a8, Slc3a2, Gm50343, Tmem109, Osbp, Gm45116,
Psat1, Rfk, 1110059E24Rik, Abhd17b, Tjp2, Smarca2, Rcl1, Ric1, A930007I19Rik, Ranbp6, Sgms1, Pten, Rnls, Acta2, Lipa, Pcgf5, Slc35g1, Pik3ap1, Arhgap19, Frat1, Dnmbp, Cwf19l1, Kazald1, Hps6, Arl3,
Sfxn2, Cnnm2, Gsto1, Mxi1, Dclre1a, Nhlrc2, Mir3086, Pdzd8, Sfxn4, Zfp950, Camk1d, Itih5, Gm37851, Pfkfb3, Rbm17, Rsu1, Gm13270, 4930426L09Rik, Pip4k2a, Arhgap21, Gm13375, Spopl, Dph7, Traf2, Edf1,
Tmem250, Notch1, Slc2a6, Tsc1, Spaca9, Ddx31, Gtf3c4, Barhl1, Cercam, Pkn3, Zdhhc12, Endog, Sh3glb2, Golga2, Swi5, Ciz1, Snora65, Zbtb34, Lmx1b, Hspa5, Gm13448, Lhx2, Gm13572, ENSMUSG00000082330, Cobll1,
ENSMUSG00000086881, Dhrs9, Gorasp2, Gm26558, Metap1d, Pdk1, Agps, Ift70a1, Plekha3, Med19, Tmx2, Gm28635, Slc43a1, Mtch2, Phf21a, Prdm11, Accs, Prr5l, ENSMUSG00000085110, Cd44, Ccdc34, Zfp770, Dph6, Gm13972, Meis2,
D330050G23Rik, Spred1, Fam98b, Gm13982, Inafm2, Knl1, Ino80, Rtf1, Vps39, Pdia3, Catsper2, Ell3, Ctdspl2, Mageb3, Trpm7, Zfp661, Gm14009, Polr1b, Slc20a1, Gm56350, Rnf24, Rrbp1, Crnkl1, Ralgapa2, Zfp120,
Abhd12, Trib3, Xkr7, Mapre1, Cbfa2t2, Dynlrb1, Ggt7, Norad, Rbl1, Blcap, Gm20412, Actr5, Dhx35, Top1, Mybl2, Serinc3, 0610039K10Rik, Dbndd2, Pcif1, Elmo2, ENSMUSG00000085129, Kcnb1, 1110018N20Rik, Snai1, Pard6b,
Mims2, Rbm38, Gnas, Ctsz, Lsm14b, Psma7, Ss18l1, Osbpl2, Mrgbp, Ppdpf, Helz2, Lime1, Tpd52l2, Polr3k, Snx16, Armc1, Gyg1, Eif5a2, 1700112D23Rik, Anxa5, 1810062G17Rik, Mir7009, ENSMUSG00000106441, Larp1b, Jade1,
ENSMUSG00000103012, Noct, Nhlrc3, Proser1, Ufm1, Rnf13, B430305J03Rik, Ssr3, ENSMUSG00000048916, Lxn, Nmd3, Tlr2, Trim2, Dclk2, Arhgef11, ENSMUSG00000093230, Lmna, Mex3a, ENSMUSG00000093390, Clk2, Entrep3, Krtcap2, Trim46, Il6ra, Gm42809,
Atp8b2, Gm23723, Gm43712, S100a2, S100a6, Them4, Rfx5, Pi4kb, BC028528, Gm42743, H2bc18, ENSMUSG00000064796, Terc, ENSMUSG00000094812, Polr3gl, Nudt17, Chd1l, Gm43075, Prkab2, Notch2, Atp1a1, Slc22a15, Trim33, Hipk1, Gm15471,
Rsbn1, Inka2, Gm43331, Cd53, Gm12524, Cyb561d1, Stxbp3, Slc35a3, Alg14, Abcd3, Alpk1, Fam241a, Pla2g12a, ENSMUSG00000106095, Slc39a8, H2az1, ENSMUSG00000105676, Dnajb14, Metap1, Mcoln2, Bpnt2, Tox, Rad54b, Rbm12b2, Decr1,
Osgin2, Wwp1, Usp45, Coq3, ENSMUSG00000083872, Akirin2, Aco1, Tzmp1, Topors, Ndufb6, Ubap2, Ccl27a, ENSMUSG00000087142, Shb, Xpa, Trim14, Gm16731, Coro2a, Gm568, Alg2, Sec61b, Abca1, Ptgr1, Dnajc25, ENSMUSG00000092345,
Susd1, Ptbp3, ENSMUSG00000046145, Alad, Zdhhc21, Ccdc171, Mllt3, Focad, Mtap, Atg4c, Gm24468, Dnajc6, Acot11, Ndc1, Efcab14, Faah, Tmem69, ENSMUSG00000095676, ENSMUSG00000096280, Rnf220, Hyi, Elovl1, Gm12862, P3h1, Frg2f1,
Scmh1, Nfyc, Smap2, Ndufs5, Akirin1, Oscp1, Ago4, Psmb2, Gja4, Bsdc1, Iqcc, Txlna, Gm12967, ENSMUSG00000099322, Zcchc17, Snrnp40, Rcc1, Hmgn2, Aunip, ENSMUSG00000085823, Hp1bp3, Ubr4, Rcc2, Sdhb, Atp13a2,
Fbxo42, Cplane2, ENSMUSG00000103366, Dnajc16, Prdm2, Zfp933, 2510039O18Rik, Mad2l2, Ciroz, Pik3cd, ENSMUSG00000084807, Vamp3, Camta1, Thap3, Nol9, Tas1r1, Plekhg5, Icmt, Ski, Slc35e2, Mib2, Tnfrsf18, 9430015G10Rik, AW011738, Phtf2,
Tmem60, Napepld, 5031425E22Rik, Rint1, Fastk, Rbm33, Tyms, Hadha, Hadhb, Slc35f6, Mir5625, Tmem214, Preb, Mpv17, Slc4a1ap, Supt7l, Yes1, ENSMUSG00000107277, Depdc5, Slbp, ENSMUSG00000106834, Tmem129, Tacc3, Letm1, Nelfa,
Fam193a, Sh3bp2, Add1, Mir7036b, 4930478P22Rik, Tada2b, Cfap184, Jakmip1, Gm43184, Gm43183, Tapt1, Gm42984, Lap3, Sepsecs, Arap2, Klf3, Tmem156, Rfc1, Pds5a, Gm42646, Atp8a1, Gm5108, Txk, Fryl, Tmem165,
Rest, Mir5098, Cnot6l, Gm33370, Prdm8, Hnrnpdl, Plac8, Hsd17b11, Nudt9, Gm43545, Spp1, Gm42793, Cdc7, Btbd8, Gfi1, ENSMUSG00000090030, Gm9850, Gm35315, Ankle2, ENSMUSG00000104970, 2900026A02Rik, Lhfpl7, Fam222a, Gm57857, Srsf9,
ENSMUSG00000096243, Rab35, 1110006O24Rik, Plbd2, Rasal1, Gm15749, Acad10, Brap, Ift81, P2rx7, Rhof, Gm42907, Gm43661, Abcb9, Mphosph9, Mtrfr, Gtf2i, Mir7228, ENSMUSG00000106913, Tmem120a, Styxl1, Mdh2, Dtx2, Epo, Gnb2,
ENSMUSG00000090873, Nyap1, Zfp68, Gm42815, Zfand2a, Gm42424, Micall2, Rnf216, Zfp12, Aimp2, ENSMUSG00000079109, Smurf1, Atp5mf, Polr1d, Gm15411, N4bp2l2, Bet1, Pon2, Mios, ENSMUSG00000098567, ENSMUSG00000098767, ENSMUSG00000098874, Fam3c, Impdh1, Gm17172,
Trim24, Kdm7a, Gm49041, Rab19, Agk, Trbv31, Tpk1, Pdia4, Tmem176a, Tmem176b, Hnrnpa2b1, Cbx3, Snx10, Hibadh, Lancl2, Gm43586, Usp39, 0610030E20Rik, Sh2d6, Kcmf1, Gm17034, Aup1, Htra2, Tet3, Timcc,
ENSMUSG00000101655, Copg1, Eefsec, ENSMUSG00000107561, Uba3, Mitf, Brk1, H1f8, Zfp422, Usp18, Gm16556, Slc2a3, Pex5, Tpi1, Mlf2, Gapdh, ENSMUSG00000101191, Rad51ap1, Ferry3, Gm43635, Cracr2a, Etv6, Borcs5, Apold1, Atf7ip,
Gm44140, H4c16, Gm43969, H2aj, ENSMUSG00000105415, C2cd5, Gm44086, Ergic2, 4732416N19Rik, Leng1, Gm15929, Ppp1r12c, Ube2s, Isoc2a, Nat14, Zfp579, Zik1, Zfp329, Napa, Kptn, Bbc3, Prkd2, ENSMUSG00000108807, Mill2, Six5,
Fbxo46, Ppm1n, Fosb, Klc3, Ppp1r37, Zfp296, Lncob1, Zfp108, Kcnn4, Pinlyp, Gm44970, Ceacam2, Dmac2, Hnrnpul1, Egln2, Coq8b, Ltbp4, ENSMUSG00000087371, Zfp59, Zfp607a, Zfp974, Dyrk1b, Zfp36, Gm44710, Pak4,
Sirt2, Nfkbib, Actn4, Catsperg1, Zfp940, Gm26554, Zfp74, ENSMUSG00000063623, Cox7a1, Tyrobp, Tmem147, Tmem147os, Ffar2, Cd22, Hpn, ENSMUSG00000104113, Pdcd2l, Lsm14a, ENSMUSG00000108732, ENSMUSG00000108332, AW146154, Gm20449, 2310002F09Rik, Shank1, Emc10,
Garin5a, Spib, Ptov1, Trpm4, ENSMUSG00000076036, Bcat2, Cyth2, Gm45444, Gm32633, Chaserr, ENSMUSG00000087896, Pex11a, Wdr93, Prc1, Blm, Btbd1, Tlnrd1, Mesd, Gm49493, 2610206C17Rik, Eed, Tmem126b, Pcf11, ENSMUSG00000074024, Usp35,
Kctd21, Aamdc, Emsy, Gdpd5, Xrra1, Spcs2, ENSMUSG00000109002, Plekhb1, Gm44545, ENSMUSG00000110239, Gm45548, Art2b, Clpb, Smpd1, Ampd3, Rnf141, Mical2, Gm45355, Rras2, A730082K24Rik, Knop1, Iqck, Rbbp6, ENSMUSG00000108452, Rabep2,
Pagr1a, Pagr1b, Zfp771, Zfp747l1, Zfp764l1, Zfp689, B130055M24Rik, Fbrs, Fbxl19, Orai3, Rusf1, Inpp5f, Gm43580, Acadsb, Ikzf5, Fam53b, Cfap46, Paox, Or13a19, Or12j3, Rassf7, Gatd1, Pidd1, Pnpla2, Tspan4,
Tnni2, Mrgpre, Ppfia1, Pex11g, Map2k7, Gm49320, Cers4, Fbxo25, Erich1, ENSMUSG00000074461, Xkr5, Gm21769, Slc25a15, 1810012K16Rik, Smim19, Slc20a2, Nsd3, Plpbp, ENSMUSG00000091154, Rab11fip1, Tti2, Snord13, Saraf, Mfhas1, Acsl1,
Cenpu, E030037K01Rik, Galnt7, Gm10033, Yjefn3, Slc25a42, Armc6, Sugp2, Ell, Ccdc124, Mvb12a, Niban3, Zfp882, Nwd1, Sin3b, F2rl3, Tom1, Gm45822, Mcm5, Prmt9, Lsm6, Anapc10, Abce1, Mir1668, Asf1b,
Gm10644, Dcaf15, Brme1, Cc2d1a, Gm26887, Nacc1, G430095P16Rik, Syce2, Gpt2, ENSMUSG00000098434, Gm45640, Cpne2, Pllp, Ciapin1, Coq9, Dok4, Adgrg1, Cnot1, Slc38a7, Gm10631, B3gnt9, Exoc3l, Ripor1, Pskh1, Slc12a4,
Smpd3, Utp4, Chtf8, Derpc, Zfp821, Atxn1l, Cog4, Sf3b3, Rfwd3, Mlkl, Nudt7, Gcsh, Cmip, Gse1, 1700016A09Rik, Gins2, ENSMUSG00000097773, Gm37497, Aprt, Spire2, Ccsap, Fam89a, Sprtn, Exoc8, Gm16237,
Gm26397, Tomm20, Birc2, Ccdc82, Maml2, Panx1, Cdc37, Cdkn2d, Swsap1, Rp9, Bbs9, Zbtb44, Prdm10, 4930517E14Rik, Tirap, Gm16096, Tbcel, Arhgef12, Cbl, H2ax, ENSMUSG00000105072, Gm48853, Gm47230, Cd3e, Gm48720,
Cep164, ENSMUSG00000063543, Ppp2r1b, Sik2, Gm32742, Zc3h12c, Imp3, Prmt2ip, Mpi, Hexa, Lrrc49, Tle3, Kif23, Glce, Mir5133, Map2k1, Spg21, Pclaf, Ca12, Rora, Sltm, Gm10642, Adam10, Tcf12, Gm44503,
Dnaaf4, ENSMUSG00000099094, Elovl5, Fbxo9, ENSMUSG00000087052, Mto1, Gm17324, Phip, Ttk, Bckdhb, Gm36278, Rwdd2a, Pgm3, Tmed3, Gm29395, ENSMUSG00000097777, Tfdp2, Rasa2, ENSMUSG00000102097, Slc25a36, ENSMUSG00000085168, Uba5, Acad11, Wdr82, Ppm1m,
Twf2, Tlr9, Poc1a, Pcbp4, Gm28959, Gpr62, Tex264, Manf, ENSMUSG00000090207, Tmem115, Ifrd2, Gm16343, Rbm5, Mon1a, Apeh, Nicn1, Gpx1, Gm37401, Impdh2, Dalrd3, Scap, Pdcd6ip, Glb1, Tmppe, Gm31410,
Gm33460, Exog, 4930516B21Rik, Scn11a, 1700020M21Rik, Higd1a, ENSMUSG00000111079, 1700048O20Rik, Gm49343, 1110059G10Rik, Kif15, Tmem42, Gm9856, Gm49323, Ccr5, Usp27x, Gm14379, Ftsj1, Xk, 1810030O07Rik, 5730405O15Rik, Ndufb11, Rbm10, Zfp182, Zfp300,
Pgrmc1, C1galt1c1, Stag2, Sh2d1a, Rbmx2, Hprt1, F9, Tmem185a, F8a, Naa10, Lage3, ENSMUSG00000088278, Prkx, Gk, Zfx, Pja1, Med12, Ercc6l, Uprt, Gpr174, Chmp1b2, Tent5d, Brwd3, Timm8a1, Zmat1,
Bhlhb9, Vcf2, Kdm5c, Mageh1, 9530051G07Rik, Nbdy, ENSMUSG00000109128, Sh3kbp1, Txlng, Piga, Mid1, G530011O06Rik, Pcmtd1, Tram1, Eya1, Trpa1, Rpl7, Stau2, Gm20587, Ogfrl1, Phf3, Ptp4a1, Neurl3, ENSMUSG00000089767, Gm37707,
ENSMUSG00000101395, Gm37535, Myo1b, Inpp1, Ccdc150, Coq10b, ENSMUSG00000103030, Satb2, 1700066M21Rik, 4930558J18Rik, Clk1, Ndufb3, Hycc2, Mpp4, Cyp20a1, Raph1, Icos, Plekhm3, ENSMUSG00000094655, ENSMUSG00000093843, Tns1, Rufy4, Tuba4a, Dnpep, Farsb,
Fam124b, Gm37645, Gm38062, Ugt1a6a, Cops8, Ramp1, Pask, Ppp1r7, Farp2, Macir, Relch, Pign, Phlpp1, Gm20753, Kdsr, Gm26080, Epb41l5, Ptpn4, Dbi, 3110009E18Rik, Rab3gap1, Yod1, ENSMUSG00000086706, Dyrk3, Ikbke,
Gm37954, Srgap2, Rab29, Slc45a3, Gm29103, Dstyk, Btg2, Tmem183a, Cyb5r1, Platr1, Ube2t, Camsap2, ENSMUSG00000097448, Nek7, 2310009B15Rik, Aspm, Rgs2, Rgs18, Pla2g4a, Hmcn1, Rnf2, Arpc5, Rgl1, Shcbp1l, Rgsl1,
Glul, Gm29282, BC034090, Acbd6, Ralgps2, ENSMUSG00000101905, 4930523C07Rik, ENSMUSG00000104111, Rc3h1, Kifap3, Slc19a2, Creg1, Tada1, Pogk, Mgst3, ENSMUSG00000053925, ENSMUSG00000089838, Alyref2, ENSMUSG00000094668, Gm37010, Gm37065, Slamf9, Ifi206, Ifi209, Fh1,
Adss2, Parp1, H3f3a, H3f3aos, Lbr, Degs1, Fbxo28, ENSMUSG00000102234, Capn2, Tlr5, Vash2, Gm38161, Gm37074, Ints7, Dtl, Nek2, Gm38037, 1700034H15Rik, Traf5, Gm26879, Hhat, ENSMUSG00000100872, Gm38118, Plxna2, A330023F24Rik,
Gm16897, Cd46, Cr1l, ENSMUSG00000099208, Plekhg1, Fbxo5, Gm21321, Tab2, Gm48614, 4930598N05Rik, Epm2a, Hivep2, Gm37299, Gm48854, Cited2, Nhsl1, Gm48483, Ifngr1, ENSMUSG00000110958, ENSMUSG00000111227, Gm48189, Myb, Gm33619, H60b, Gm40614,
Stx7, Hint3, Ncoa7, Hddc2, Zup1, Tspyl4, Rev3l, Traf3ip2os1, Slc60a2b, ENSMUSG00000097890, Wasf1, Cdc40, Cd164, Cep57l1, Sesn1, Sec63, Gm48671, Cd24a, ENSMUSG00000111377, ENSMUSG00000075162, Gm48065, Prep, Asf1a, Msl3l2, LOC100504180,
Duxf3, Sh3rf3, ENSMUSG00000055958, P4ha1, Micu1, Gm36750, Prf1, Lrrc20, Fam241b, Supv3l1, 4930507D05Rik, Sirt1, 1110002J07Rik, Gm26576, Reep3, Nrbf2, Egr2, Rab36, Specc1l, Dip2a, Pttg1ip, Krtap10-33, Pfkl, ENSMUSG00000112433, Ptbp1,
E130317F20Rik, Kiss1r, R3hdm4, ENSMUSG00000095615, Abca7, Polr2e, Atp5f1d, Pcsk4, Reep6, Mbd3, Oaz1, Sppl2b, Timm13, Gadd45b, Thop1, Map2k2, Zbtb7a, Atcay, Zfr2, Gm16104, Gm47697, AU041133, Zfp938, Pwp1, Igf1,
Gnptab, Slc25a3, Gm48126, Fgd6, Vezt, Gm49628, Nr2c1, Ndufa12, Tmcc3, Plxnc1, Gm29684, Gm47719, Gm47718, Eea1, Atp2b1, Gm34574, ENSMUSG00000112082, Gm34983, Tmtc2, Gm15663, Pawr, Zdhhc17, ENSMUSG00000111968, Nap1l1, Phlda1,
ENSMUSG00000112430, Gm26579, Frs2, Rassf3, Xpot, Gm48875, Mettl1, Eef1akmt3, Tspan31, A730063M14Rik, Arhgef25, Hsd17b6, Prim1, Gls2, Cs, Gm26347, Ormdl2, Sarnp, Gdf11, Patz1, Smtn, Slc35e4, Castor1, Lif, Nefh,
Rasl10a, Znrf3, Ccdc117, Snora9, Snhg15, Gm24000, Hus1, ENSMUSG00000073145, Fbxo48, Eldr, Cnrip1, Meis1, Cep68, Peli1, ENSMUSG00000077621, Sanbr, Pus10, Pex13, ENSMUSG00000085167, Bcl11a, Vrk2, Pnpt1, Gm12107, Il9r, Nprl3,
Efcab9, Npm1, Pttg1, Ccnjl, Gm12159, Or2v1, ENSMUSG00000092894, Rnf130, Gm12195, Rufy1, Zfp354c, Grm6, Hnrnpab, Jade2, Ube2b, Gm12204, ENSMUSG00000086395, Zcchc10, Mir6920, Septin8, Kif3a, A430108G06Rik, Carinh, Slc22a5, Cnot8,
ENSMUSG00000087347, H2bc27, Guk1, Mrpl55, 2610507I01Rik, 2310033P09Rik, ENSMUSG00000072898, Rai1, ENSMUSG00000098349, Alkbh5, Flii, Usp22, Mapk7, Sack1g, Hs3st3b1, Usp43, Gm12305, Snord118, Vamp2, Kcnab3os, Chd3, Cyb5d1, Naa38, Trp53, Cd68,
Zbtb4, Arrb2, Mink1, 4930544D05Rik, Scimp, Rpain, Nup88, Derl2, Mis12, Tax1bp3, Emc6, Hic1, Mir132, Mir212, 1700016P03Rik, Wdr81, Rflnb, Tlcd3a, Timm22, Ssh2, Ankrd13b, Myo18a, Flot2, Rpl23a, ENSMUSG00000065676,
Pigs, Nlk, Ccnq, Lgals9, Suz12, Adap2os, Rnf135, Myo1d, Nle1, Slfn8, AA465934, Ccl6, Ccl3, Ggnbp2, Ppm1d, Tbx2, 2610027K06Rik, Ints2, ENSMUSG00000088091, Rad51c, Tex14, Rnf43, Coil, Pctp, Hlf,
B230206L02Rik, Tob1, Xylt2, Gm11542, Samd14, Itga3, Dlx4, Phospho1, ENSMUSG00000099107, ENSMUSG00000099133, Gm11537, Gm11532, Osbpl7, Gm11574, Pcgf2, Fbxl20, Smarce1, Klhl11, Kcnh4, Stat3, Coa3, Cntd1, Rdm1, ENSMUSG00000065767, ENSMUSG00000064702,
ENSMUSG00000065251, ENSMUSG00000085594, Dusp3, Cfap97d1, Mpp2, Slc25a39, Gm11627, Fmnl1, Nsf, Arf2, Gm11659, Cyb561, Dcaf7, Cd79b, Ern1, Smurf2, ENSMUSG00000099125, Kpna2, Gm11714, Cep112, Map2k6, 4732490B19Rik, Dnai2, Gpr142, Cd300lf,
ENSMUSG00000085072, Atp5pd, Slc16a5, Jpt1, Sumo2, Gga3, Mrps7, Mif4gd, Llgl2, Acox1, Ten1, Srp68, Sphk1, Sec14l1, Gm11729, Birc5, Socs3, Dnah17, C1qtnf1, Gm11766, Baiap2, Gm11767, Nploc4, Slc25a10, ENSMUSG00000086929,
Mafg, Cenpx, Lrrc45, Gps1, Rfng, Fasn, Ccdc57, Rab10, Gm26520, Dnmt3aos, Mir6387, Gm48607, Pdia6, Gm49326, Gm25821, Ywhaq, Gm4419, ENSMUSG00000113774, Rsad2, Ccdc71l, Snx13, Bzw2, Ankmy2, Arl4aos, Lsmem1,
Gm17056, Dock4, Zfp277, Immp2l, Pnpla8, Gm47096, Heatr5a, Dtd2, ENSMUSG00000064663, 1700031P21Rik, Gm22973, Pnn, Gm47869, Dnaaf2, ENSMUSG00000020992, Actr10, Timm9, 2700049A03Rik, Hif1a, Plekhg3, Mir5135, Fut8, ENSMUSG00000112150, Plek2, Plekhh1,
Vti1b, Zfp36l1, Gm26796, Susd6, Gm47941, ENSMUSG00000064714, Acot2, ENSMUSG00000113776, Bbof1, Ylpm1, Mlh3, Jdp2, Gm47863, Cipc, Dio2, Gm26512, Gpr65, Foxn3, Gm47196, Gm48381, Dglucy, Atxn3, Ndufb1, Rin3, Btbd7,
Gm47648, 4930465M20Rik, Degs2, Wdr20, Traf3, 5033406O09Rik, Adss1, Siva1, ENSMUSG00000103898, Nudt14, Brf1, 9230104M06Rik, Pacs2, Ighv14-2, Ighv14-3, Ighv14-4, Ighv1-5, ENSMUSG00000098357, ENSMUSG00000102888, ENSMUSG00000103873, Ighv8-4, Ighv8-7, Gm37511, Ighv8-13, ENSMUSG00000106599,
Ighv1-76, Ighv1-77, Vipr2, Esyt2, Gm48079, 2810429I04Rik, Asb13, Klf6, Pfkp, Zmynd11, Mtr, Trgv3, Epdr1, Zkscan4, C230035I16Rik, H2bc9, H4c6, H3c6, H4c4, H1f2, Cdkal1, Uqcrfs1, Irf4, Gmds, ENSMUSG00000113965,
Serpinb6b, Gm47065, Tubb2b, F13a1, ENSMUSG00000100932, ENSMUSG00000100022, Txndc5, ENSMUSG00000114638, Elovl2, Ranbp9, Susd3, Bicd2, Fbxw17, ENSMUSG00000092648, 4833439L19Rik, Nsd1, Mxd3, Ddx41, ENSMUSG00000114633, B4galt7, B230219D22Rik, Txndc15, Pcbd2, Macroh2a1, Smad5,
ENSMUSG00000098328, ENSMUSG00000098614, ENSMUSG00000098732, Golm1, Dapk1, ENSMUSG00000076246, Zfp935, Gm49359, Zfp934, ENSMUSG00000096098, Uqcrb, Ramacl, Zfp729a, ENSMUSG00000114923, Zfp85, Slc12a7, Nkd2, Sdha, Ccdc127, Gm47467, Glrx, ENSMUSG00000081816, Arsk, Skic3, ENSMUSG00000114522,
Arrdc3, ENSMUSG00000089827, Cetn3, ENSMUSG00000097793, Mef2c, Mir9-2, ENSMUSG00000102969, Msh3, Dhfr, F2r, Ccnb1, ENSMUSG00000064455, Gm16416, Lrrc70, Dimt1, Ercc8, Ndufaf2, Gpbp1, Il6st, Ccno, Parp8, Mrps30, ENSMUSG00000097411, Tmem267, 3110070M22Rik,
Pdhb, Cep15, Gm49355, Gm48321, Nudt13, Pofut4, Ndst2, Ap3m1, Adk, ENSMUSG00000114875, Gm23502, Gm32307, Zmiz1, Dennd6a, Tasor, Actr8, Tkt, Mapk8, Bmpr1a, Gm49024, Wapl, ENSMUSG00000115007, Gm49032, Gnpnat1, Gm48917,
Gm49134, Gch1, Gm48940, Pip4p1, Zfp219, Trav11n, Trav13-5, ENSMUSG00000105501, Prmt5, Psmb5, Homez, Bcl2l2, Gm20521, Jph4, Rabggta, Sap18, Mir3077, Mipep, Mipepos, Sacs, ENSMUSG00000102151, Mir6541, Ctsb, Neil2, Pinx1,
Gm48449, Nuggc, Dpysl2, Gm5464, Sorbs3, Bmp1, Esd, Serp2, Dnajc15, Akap11, Diaph3, Lmo7, ENSMUSG00000053821, Mir5130, Kctd12, Slain1, ENSMUSG00000093192, Gpc5, Gm49768, Farp1, Dock9, Zic2, 2610035F20Rik, Tmtc4, Spef2,
Dnajc21, Tars1, Mtmr12, ENSMUSG00000115204, Otulinl, Stk3, Gm48965, Fbxo43, Rnf19a, Pabpc1, Klf10, Oxr1, Eny2, Nudcd1, Med30, Gm36677, Ndrg1, ENSMUSG00000091412, Zfat, Peg13, Eppk1, Grina, Mir6953, Scrt1, Slc33a2,
Lrrc14, Recql4, Apol8, Cacng2, ENSMUSG00000092375, Csf2rb, Ddx17, Tab1, Gm23220, Gm49512, 4930483J18Rik, Rbx1, Tef, Cenpm, Rrp7a, Poldip3, Rnu12, Ttll12, Rtl6, ENSMUSG00000116409, Prr5, Phf21b, Mapk11, Dennd6b, Ppp6r2,
Cimap1b, Yaf2, Rhebl1, Troap, Gm34284, Smarcd1, Gm16537, Atf1, Csrnp2, Tfcp2, Smagp, Cela1, Soat2, Sp1, Hoxc9, Cbx5, Nfe2, Copz1, Gm37322, Tfap4, Carhsp1, Gm26822, ENSMUSG00000076258, A930007A09Rik, Cebpd,
Yars2, Fgd4, Spag6l, Gm49595, Ccdc116, Ydjc, Hic2, Gm49573, Vpreb1b, Tango2, Txnrd2, Gm49588, Yeats2, Etv5, BC106179, Gm31814, Gm536, ENSMUSG00000086324, Kpna1, Rabl3, Gtf2e1, Gramd1c, Cd200r1, Plcxd2, Bbx,
Cblb, Alcam, Cpox, Cldnd1, Arl13b, Usp25, Sod1, Scaf4, Mir6367, Rcan1, Chaf1b, Pigp, Ttc3, Brwd1, ENSMUSG00000117289, C2cd2, Zbtb21, A630089N07Rik, Tfb1m, 1700102H20Rik, Synj2, Tmem181a, Agpat4, Chd1, Rgmb,
BC002059, Zfp995, Zfp947, Zfp40, Flywch1, Gm16275, Atp6v0c, Mlst8, Pkd1, Hagh, Fahd1, Spsb3, Nubp2, Sox8, Cerox1, Lmf1, Nme4, Dusp1, Gm17382, Syngap1, Rps10, ENSMUSG00000087387, Gm49804, Rpl10a, Gm49889,
Lhfpl5, Stk38, Gm36199, Glo1, Abcg1, Ndufv3, Pknox1, Zfp563, Myo1f, Ndufa7, Rps28, Hsd17b8, Gm50335, H2-Ob, Agpat1, Zbtb12, Vars1, Gm22589, Cchcr1, Tcf19, H2-T24, ENSMUSG00000073405, BC023719, Trim39, Trim26,
Aars2, F630040K05Rik, Lrrc73, Dlk2, Ttbk1, Mrpl2, Klc4, Cul7, Tbcc, Trerf1, Trem1, Dazl, Pot1b, Mpnd, Ticam1, Ndufa11, Vmac, Slc25a23, Tnfsf14, Nudt12, Fer, A930002H24Rik, Pja2, Man2a1, Gm49866,
Ppp4r1, Ndufv2, Zbtb14, ENSMUSG00000117069, Tgif1, Spdyaos, Memo1, Fam98a, Crim1, ENSMUSG00000117648, Fez2, Eif2ak2, Cdc42ep3, ENSMUSG00000117415, Cdkl4, Thumpd2, Eml4, Cox7a2l, ENSMUSG00000117442, ENSMUSG00000117393, Zfp36l2, ENSMUSG00000096415, Lrpprc, Epas1, Socs5,
Gm1976, Svil, Gm18763, Usp14, Gprasp3, Npc1, Taf4b, E430002N23Rik, Rnf125, Klhl14, Mocos, Ammecr1l, Gypc, Hspa9, Ctnna1, ENSMUSG00000091842, Ube2d2a, ENSMUSG00000100320, Nrg2, Pura, Cd14, Tmco6, Ndufa2, Ik, Pcdhgc3

Transcription factor: Ets1 (Ets proto-oncogene 1, transcription factor)
